Set: HP_HIPPOCAMPAL_MALROTATION
Species: Homo sapiens
Database: MSigDB 2026.2.Hs, Human Phenotype Ontology
Description: Hippocampal malrotation. Hippocampal malrotation, also termed incomplete inversion of the hippocampus or hippocampal malformation, is an increasingly recognized neuroimaging finding of undetermined clinical significance. It is characterized by features including (i) Round or pyramidal shape instead of ovoid shape; (ii) Medial position of the hippocampus on the hippocampal sulcus; (iii) The collateral sulcus is excessively deep or verticalized; (iv) Fimbria located medial to the hippocampus; (v) Small or displaced fornix; (vi) Enlarged temporal horn and empty choroid fissure; (vii) Thickened subiculum; (viii) Reduced upper horizontal portion of the parahippocampal gyrus. [PMID:33916495]
Exact source: HP:0034396

Members (5):
- CRNKL1 (crooked neck pre-mRNA splicing factor 1)
- DNA2 (DNA replication helicase/nuclease 2)
- FRYL (FRY like transcription coactivator)
- RAP1B (RAP1B, member of RAS oncogene family)
- VAX1 (ventral anterior homeobox 1)
